thioredoxin-dependent peroxiredoxin activity
Mus musculus, Gene Ontology annotations

Catalysis of the reaction: [thioredoxin]-dithiol + a hydroperoxide = [thioredoxin]-disulfide + an alcohol + H2O.

Identifier: GO:0140824
Parent terms: is a peroxiredoxin activity
Aspect: molecular function
Evidence codes: EXP inferred from experiment; IDA direct assay; IEA electronic annotation; ISO sequence orthology; ISS sequence or structural similarity; TAS traceable author statement

Genes annotated directly (6):
- Gpx5 (glutathione peroxidase 5): enables, ISS
- Prdx1 (peroxiredoxin 1): enables, IEA; ISS; ISO
- Prdx2 (peroxiredoxin 2): enables, TAS PMID:9115640; TAS PMID:9714804; IEA; ISS; 1 more
- Prdx3 (peroxiredoxin 3): enables, EXP PMID:9497357; IEA; ISO
- Prdx4 (peroxiredoxin 4): enables, IEA; ISS; ISO
- Prdx5 (peroxiredoxin 5): enables, IDA PMID:10679306; IEA; ISO
